siRNA-independent facultative heterochromatin formation
Aspergillus nidulans FGSC A4, Gene Ontology annotations

The formation of facultative heterochromatin into a heterochromatin domain, enriched in histone H3 methylated on lysine 9 (H3K9me), by a process independent of small interfering RNAs.

Identifier: GO:1902794
Synonyms: heterochromatin island assembly; heterochromatin island formation; siRNA-independent facultative heterochromatin assembly
Parent terms: is a facultative heterochromatin formation
Aspect: biological process
Evidence codes: IEA electronic annotation

Genes annotated directly (2):
- hdaA (histone deacetylase HDA1): involved in, IEA
- AN10449: involved in, IEA
